GO term: intermicrovillar adhesion
Species: Gallus gallus
Database: Gene Ontology annotations
Description: The cell-cell adhesion process by which adjacent microvilli attach to each other through Ca(2+)-dependent adhesion links made of protocadherin-24 and mucin-like protocadherin.
Identifier: GO:0090675
Parent terms: is a homotypic cell-cell adhesion; part of brush border assembly
Aspect: biological process
Evidence codes: IEA electronic annotation

Genes annotated directly (1):
- CDHR2 (cadherin related family member 2): involved in, IEA
